3'-5'-RNA exonuclease activity
Aspergillus nidulans FGSC A4, Gene Ontology annotations

Catalysis of the sequential cleavage of mononucleotides from a free 3' terminus of an RNA molecule.

Identifier: GO:0000175
Synonyms: 3'-5' exoribonuclease activity; 3'-5'-exoribonuclease activity
Parent terms: is a 3'-5' exonuclease activity; is a RNA exonuclease activity, producing 5'-phosphomonoesters
Child terms with annotated genes: poly(A)-specific ribonuclease activity (4); poly(U)-specific exoribonuclease activity, producing 3' uridine cyclic phosphate ends (1)
Aspect: molecular function
Evidence codes: IBA biological aspect of ancestor; IEA electronic annotation

Genes annotated directly (7):
- ANIA_03657 (exosome catalytic subunit DIS3): enables, IBA; IEA
- ANIA_05001 (uncharacterized protein): enables, IBA; IEA
- ccr4: enables, IEA
- ANIA_10348 (oligoribonuclease): enables, IBA; IEA
- ANIA_08055 (putative RNA binding protein (Arp)): enables, IEA
- ssdA (mRNA-binding translational repressor SSD1): enables, IBA
- ANIA_09151 (exoribonuclease II): enables, IBA

Further genes annotated to more specific terms (4):
ANIA_01508 ANIA_07298 ANIA_07628 pan2
